COLO-678
Homo sapiens, Harmonizome dataset GDSC Cell Line Gene Expression Profiles

Set type: cell line
Association: gene-cell line associations by differential expression of gene across cell lines
Measurement: gene expression by microarray

High expression (358):
SGPL1, SNCG, AGFG2, GDPD5, DLG1, EI24, C2CD2L, MCF2L, SSH3, SLC2A8, PLEKHM1, TENT2, FLNB, NF1, TNK2, PRDX6, OTUB1, CANT1, MYO15A, UPK3A, LLGL2, ANXA9, GRTP1, CAPN6, GATA2,
TNS4, METTL13, GSS, RAB1B, MYO1C, SIGLEC6, EML3, BAIAP2, IQSEC2, POU2F3, LAMP1, SCYL3, LY6G6C, IDUA, CYP1A2, CLIC5, TGM2, SUZ12P1, ZNF219, LAMA5, TEX11, EPB41L1, NYNRIN, EFNA4, TNFRSF10C,
FOXN1, HDAC7, LASP1, ZFP36L1, CLK2, COX7C, APLP2, LRP5, MMRN2, SMARCC2, CST5, B3GALT4, MBOAT7, GGNBP2, SLC9A8, ALPP, NMBR, ARAF, PBXIP1, SLC7A6, TM7SF3, MEGF6, LARP4B, PCOTH, UPK2,
WIPF2, ALS2CL, HGS, NFAT5, PADI1, SEMA5A, CAPN1, NFRKB, EPHA2, RUNX2, DPY19L1P1, SLC39A1, ESS2, ATP8B1, ARHGEF11, INTS5, HDGF, WDR13, OR10H2, SUZ12, RHOF, PMCHL1, SLC2A1, MSLN, NUMA1,
CHRNA2, SEMA3B, DGCR8, MORN1, PIK3C2B, LIG3, AEN, TJP3, VPS52, NUFIP1, NADSYN1, ARL17A, MSX2, DLG5, SH3BP2, MSH3, PKDREJ, SIRT7, LAMB2, TSPAN31, RNF43, CTSH, SACK1E, HEXIM1, BAG1,
OSBPL3, MRPL49, CALCOCO1, STOML1, PPP1R3D, TMEM94, MUC16, SERINC5, TRAF4, SLC35A2, FBXW4, CRIM1, FOXJ2, GDPD3, MLX, TRIM29, UNG, CCND1, CDC42BPA, MMP28, NLRX1, GSTK1, SLC66A3, FOXL1, ZNF552,
ULK1, RALGPS1, BCL2L1, NET1, SF3B4, SLC17A4, PIDD1, PACSIN3, PDXK, TBX10, CASC3, RAD9A, ANK1, OCEL1, PPME1, PDK2, ARMC7, DENND2D, KLC2, CTDSP1, SLC35H1, OGFOD2, SMG5, GMIP, STXBP2,
SETD1B, TREX2, ASIC3, GRN, PLAT, CYP4F12, AMOTL2, DNM3, RHOT1, RECQL5, LY6D, NPEPL1, OBSL1, TEAD3, WFS1, MIPEP, TIMM17B, CSNK1D, ING4, RGS11, YY1AP1, VAMP4, TGFBR3, CLSTN1, MEN1,
PRRG2, MIER2, PPM1H, MSI1, B4GALT5, MOGS, CUEDC1, SLC9A5, CACNB3, ITGB4, ARAP1, SYNGR2, SUV39H1, GRB7, RNPEP, COASY, SLC9A3, EHF, FBXL15, NME3, DDR1, PLA2G4B, JRKL, CST4, SRD5A2,
STRA6, EFCAB14, STAU1, EPS8L2, ABCD1, LRRC20, HIF1AN, ZNF467, ACOT11, ST14, COX8A, S100A11, CYP2J2, NRIP2, SFTPC, ANO1, RABGAP1L, SLC4A3, PIP4K2B, TINAGL1, CACNG4, PPFIA1, DUS1L, DDB2, PLXNB1,
PLEKHG6, ZNF587, AMH, CALR, ARHGEF12, EPN3, PCGF2, LSR, RAB20, PLA2G5, ABCC10, ACADS, COMMD4, SEPTIN8, MYO1D, PGAP3, SEC11A, ETV2, PTPRU, PPFIBP1, MRM1, CYP2E1, SSTR5, RPS6KB2, RAB5B,
USP27X, NCR1, SLC6A4, KRT83, ZBED2, PI4KB, SCAND1, SPAM1, PAGE4, MED15, TAF6L, LILRP2, RPS6KA4, ADAP1, CST1, MARK2, GORASP1, SNX27, TMUB2, PIGO, MYL7, WWC3, HFE, ANKRD49, APH1A,
MYF6, KDM1A, MACROD1, BMP8A, TSR2, FASTK, PGS1, RBM4B, MPHOSPH8, NT5C, FXYD5, DMPK, STRADA, CLN8, ATG4B, STK24, KCNA4, BMP7, TNFSF15, TAX1BP3, ABCA2, HOXB9, HOXB5, NOX1, POLG,
BLOC1S1, HSD17B1, FAU, H2BC15, RARG, TRA2A, VPS11, MYO9A, MYH14, TM9SF3, CORO1B, CRABP2, TRAFD1, RPS21, BCL9, HPGD, SKIL, CLCC1, DPP3, ERBB2, AAK1, STYK1, CTDSPL, KMT2A, POU1F1,
CTDSP2, CRP, CYP3A5, RPL23, TMC6, CABIN1, SLC16A5, NAA40

Low expression (241):
SUCLG1, SLC25A3, UBE2V2, AMD1, RTCA, PDHX, DDB1, PITPNB, NOAZFP, UBE2N, ATG5, TIMM17A, MRPL42, ZNF177, TXNRD1, MRPL13, SLC25A17, TCP1, COPS4, EIF3J, ATPAF2, GMCL1, RANBP2, RWDD2A, MGRN1,
TMED3, NEU1, PWP1, CCT4, METAP2, SF3B5, MRPL15, KAT5, PDCD2, EIF2S1, COPS3, MAP3K7, PDCD5, CCDC59, NUP37, UFL1, CNBP, HNRNPDL, HAUS6, PCMT1, CCNC, ACOT13, RMDN1, PCBP1, ACTR6,
ATP5PO, APIP, ZNF506, ADH5, IBTK, ADSL, EMP3, RPRD1A, ATP7B, PPIP5K2, SMAP1, ELOC, PDSS2, TFB1M, SOCS5, MRPL39, TPST2, ST13, YWHAH, NUP155, PRMT5, CYCS, SNX16, DTNA, TAF9,
MTO1, RBM23, MRPS15, NDUFA6, CAPRIN1, SPTBN1, JOSD1, PENK, PPP1R12A, ATP2B1, MOCS2, MEX3C, COMMD10, HDAC2, MRPL19, NAA15, RNF146, RWDD1, DPF2, TPRKB, NRAS, UQCRFS1, UTP11, HBS1L, CSNK2A1,
GABRG2, UBFD1, CRIPT, LRRC40, ZNF22, SAR1B, DCUN1D4, XRCC6, SCFD1, CENPQ, SNRPB2, CHST7, NAP1L1, SEC63, WDR74, POLR3F, TMX2, NFU1, NOX5, WASHC4, STIP1, ZC3H15, ASF1A, AP1G1, TBCE,
LYRM2, TCEA2, LTA4H, GSPT2, REV3L, ACO2, BTG1, ESD, GRSF1, NDUFA8, PRKDC, SENP6, TOMM22, UBE2L3, SERBP1, METAP1, PSMD6, OXTR, ABCE1, FBXW7, MANEA, COPS5, CITED2, TBPL1, BCAS2,
FIG4, IFT56, PALS2, MRPL18, NDUFS4, CETN3, CEP83, DNAJA2, SPATA7, SLC35A1, TTC1, RSU1, HOMER2, CCT2, PRUNE2, C1S, IMMT, POLR2F, ATP8B2, OSBPL8, DRG1, CCDC86, ETV6, SNRPF, WDR12,
LAP3, CCT5, PGD, USP13, TAF4B, PISD, POLR3B, LIMD1, NMD3, PAK3, TSPYL1, ZNF331, MRPL22, HMGB3P1, DSE, LRP8, ARL1, PGRMC2, TM6SF1, SNX3, PIKFYVE, CREB1, GMFB, RARS1, RXYLT1,
EIF3D, CDC40, CCNI, SMAD4, EIF3M, NDUFV2, CACNA1G, LIPT1, AHCTF1, KIAA0586, MDH1, GUF1, PSMA2, PGM3, ZNF268, PSMB7, APOLD1, NUTF2, RIOK2, SSR3, SERINC1, CCT6A, STAG3, NDUFS1, VLDLR,
RBM7, QRSL1, RAD54B, NBN, TFB2M, NGLY1, INTS12, SOD1, METTL4, WAC, SCN11A, SMYD2, PSMG1, ERCC8, PRMT3, USP16
